Horsepox virus HSPV015a
Homo sapiens, Enrichr library Virus-Host PPI P-HIPSTer 2020

Set type: human proteins that interact, or are predicted to interact, with a virus or viral protein
Resource: http://phipster.org/

Genes (11):
STAT1, SRC, STAT3, EZR, UBD, PFAS, B2M, GRB2, CD8A, MSN, PKM
